Gene set: MP_ABNORMAL_ADIPONECTIN_LEVEL
Species: Mus musculus
Database: MSigDB 2026.2.Mm, Mammalian Phenotype Ontology
Description: abnormal level of a protein hormone that regulates glucose homeostasis and metabolism of lipids; it is normally produced by adipose tissue
Exact source: MP:0004891

Members (69):
Nos3, Nos1, Mfn2, Ncor2, Ikbke, Plscr3, Klb, Igfbp3, Sik2, Adipor1, Cideb, Nos2, Ptpn11, Prxl2a, Rln3, Ncoa3, Lcn2, Alkbh7, Cd36, Mark2, Mc4r, Lmna, Atm, Bbs12, Il11,
Cav1, Pparg, Bscl2, Kbtbd2, Brd2, Pde3b, Hint2, Itprid2, Mstn, Ccdc92, Tbc1d4, Lepr, Lnpep, Cdh13, Tnks, Gt(ROSA)26Sor, Crebbp, Akt1, Sik3, Ucp2, Ccl2, Arv1, Adipoq, Tlr4, Ppa1,
Ghr, Lipe, Sertad2, Gstk1, Abhd15, Pnpla7, Mark3, Actb, Plaat1, Lrp6, Prdx3, Bcat2, Dok1, Adipor2, Plaat3, Akr1b7, Nucks1, Ces1d, Zeb1
